Organism: Drosophila melanogaster
Source: FlyEnrichr library GO Biological Process 2018
Set type: genes annotated to a Gene Ontology biological process

Genes (9):
- Bap170 (Brahma associated protein 170kD)
- e(y)2 (enhancer of yellow 2)
- e(y)3 (enhancer of yellow 3)
- FRG1 (FSHD region gene 1)
- JIL-1 (JIL-1 kinase)
- msl-1 (male-specific lethal 1)
- msl-3 (male-specific lethal 3)
- polybromo (polybromo)
- su(Hw) (suppressor of Hairy wing)

Gene set: negative regulation of chromatin organization (GO:1905268)
